# protein complex involved in cell-cell adhesion (GO:0098635)

Organism: Homo sapiens
Source: miEAA, GO Annotations indirect mature

microRNAs (8):
hsa-miR-670-3p hsa-miR-4705 hsa-miR-3158-3p hsa-miR-31-3p hsa-miR-1251-3p hsa-miR-4446-3p hsa-miR-5088-5p hsa-miR-1238-3p
